Organism: Homo sapiens
Source: Rat Genome Database disease ontology annotations
Evidence codes: IAGP association of genotype and phenotype

Genes annotated directly (1):
- NMNAT1 (nicotinamide nucleotide adenylyltransferase 1): IAGP from OMIM; IAGP from ClinVar PMID:20301475; IAGP from ClinVar PMID:22842227; 2 more

Disease: spondyloepiphyseal dysplasia, sensorineural hearing loss, intellectual developmental disorder, and Leber congenital amaurosis
A syndrome characterized by early-onset retinal degeneration, sensorineural hearing loss, short stature, vertebral anomalies, epiphyseal dysplasia, and motor and intellectual delay that has material basis in homozygous or compound heterozygous mutation in NMNAT1 on chromosome 1p36.22.
Identifier: DOID:0112290
Synonyms: SHILCA; SHILCA Syndrome; SPONDYLOEPIPHYSEAL DYSPLASIA, SENSORINEURAL HEARING LOSS, IMPAIRED INTELLECTUAL DEVELOPMENT, AND LEBER CONGENITAL AMAUROSIS
Parent terms: is a autosomal recessive disease; is a spondyloepiphyseal dysplasia; is a sensorineural hearing loss; is a intellectual disability; is a Leber congenital amaurosis; is a syndrome
